# gga-miR-6649-5p

Organism: Gallus gallus
Source: miRDB v6.0
Method: targets predicted by MirTarget, scored from 50 to 100; a score above 80 is most likely real

Predicted targets, score 80 to 90 (53):
XK, SDHAF4, NETO2, LNPEP, FOXN3, COMMD6, TNPO1, CDCA2, ZNF326, GPC5, OSBPL2, SSBP2, CMSS1, TPK1, MPHOSPH10, PLEK, TBC1D8B, LOC427010, SFSWAP, AMER3, TEDC1, MTF2, CNR1, PROSER2, SRC,
MSMB, RCOR1, SPDL1, ADAMTS6, MFN2, UBR7, SLC13A1, FREM1, HTT, TRAM2, SMYD3, NOS2, CHMP5, COL9A3, PLRG1, SP8, PITPNC1, HNRNPA2B1, TLL1, PLEKHO2, DDX17, NR5A2, TATDN1, CHFR, ENAH,
PROKR1, CNTN1, BACH1

Predicted targets, score 90 to 100 (29):
ADARB2, LHX9, FLRT2, CDC16, SBNO1, BET1, LOC107049580, EML4, FGL2, ZSWIM1, RCL1, CHMP4B, ZC3H15, TOP2B, PBLD, ASB6, TEAD1, LIFR, ARL14EP, GUF1, TDRD15, GUCY1A2, PIGN, CMTM3, HAPLN1,
CUL1, CMAS, ABCC3, LSM14A

Transcript models since retired from RefSeq, score 80 or more (42):
XM_004936202, XM_015280180, XM_015280169, XM_015296347, XM_015287742, XM_015280179, XM_015291385, XM_015280177, XM_419426, XM_015284635, XM_015275904, XM_015280165, XM_004937987, XM_015280167, XM_015280175, XM_015281593, XM_015289410, XM_015280157, XM_015287741, XM_015278540, XM_015281300, XM_015278998, XM_015277237, XM_015280168, XM_015280152,
XM_015287939, XM_015279474, XM_015290252, XM_015279978, XM_004938654, XM_015278680, XM_015287743, XM_015280178, XM_015279473, XM_015280166, XM_004938248, XM_015274645, XM_015287740, XM_015298876, XM_015280182, XM_015276817, XM_015280154
